# Rho GDP-dissociation inhibitor binding

Organism: Homo sapiens
Source: miEAA, miRPathDB GO Molecular function mature

microRNAs (5):
hsa-miR-101-3p, hsa-miR-146a-5p, hsa-miR-155-5p, hsa-miR-3934-5p, hsa-miR-483-3p
